Organism: Homo sapiens
Source: Probes & Drugs

Targets (4):
- FBXO3 (F-box protein 3): biochemical pActivity 5.35
- KMT2A (lysine methyltransferase 2A): biochemical pActivity 4.6
- MEN1 (menin 1): biochemical pActivity 4.6
- RORC (RAR related orphan receptor C): biochemical pActivity 5.8

Compound: PD233275
